microRNA set: regulation of synapse organization (GO:0050807)
Species: Homo sapiens
Database: miEAA, GO Annotations indirect mature

microRNAs (90):
hsa-miR-33a-3p, hsa-miR-374a-5p, hsa-miR-92a-3p, hsa-miR-452-5p, hsa-miR-340-5p, hsa-miR-342-3p, hsa-miR-103a-3p, hsa-miR-511-3p, hsa-miR-6866-3p, hsa-miR-155-5p, hsa-miR-6835-3p, hsa-miR-154-5p, hsa-miR-30a-3p, hsa-miR-377-3p, hsa-miR-19a-3p, hsa-miR-4680-3p, hsa-miR-5590-3p, hsa-miR-128-3p, hsa-miR-5580-3p, hsa-miR-4427, hsa-miR-362-3p, hsa-miR-30a-5p, hsa-miR-4307, hsa-miR-130a-3p, hsa-miR-8485,
hsa-miR-16-5p, hsa-miR-26a-5p, hsa-miR-188-5p, hsa-miR-487b-3p, hsa-miR-578, hsa-miR-3942-3p, hsa-miR-5003-3p, hsa-miR-2681-5p, hsa-miR-187-3p, hsa-miR-154-3p, hsa-miR-4643, hsa-miR-128-1-5p, hsa-miR-5187-3p, hsa-miR-129-5p, hsa-miR-26b-5p, hsa-miR-203a-3p, hsa-miR-3924, hsa-miR-1324, hsa-miR-10a-3p, hsa-miR-190a-3p, hsa-miR-16-1-3p, hsa-miR-223-5p, hsa-let-7c-3p, hsa-miR-24-3p, hsa-miR-491-5p,
hsa-miR-17-5p, hsa-miR-15a-5p, hsa-miR-1277-5p, hsa-miR-590-3p, hsa-miR-186-5p, hsa-miR-4452, hsa-miR-183-3p, hsa-miR-329-3p, hsa-miR-4635, hsa-miR-103a-2-5p, hsa-miR-30d-3p, hsa-miR-3941, hsa-miR-181a-5p, hsa-miR-4789-3p, hsa-miR-5011-5p, hsa-miR-516a-3p, hsa-miR-30e-3p, hsa-miR-6083, hsa-miR-4789-5p, hsa-miR-142-5p, hsa-miR-125b-5p, hsa-miR-4762-3p, hsa-miR-30c-5p, hsa-miR-3140-3p, hsa-miR-324-5p,
hsa-let-7b-5p, hsa-miR-5100, hsa-miR-526b-5p, hsa-miR-143-3p, hsa-miR-34a-5p, hsa-miR-8064, hsa-miR-124-3p, hsa-miR-4422, hsa-miR-218-5p, hsa-miR-132-3p, hsa-miR-568, hsa-miR-603, hsa-miR-624-3p, hsa-miR-222-5p, hsa-miR-21-5p
